Organism: Pseudomonas aeruginosa PAO1
Source: Gene Ontology annotations
Aspect: biological process
Evidence codes: IDA direct assay

Genes annotated directly (1):
- thrH (phosphoserine phosphatase): involved in, IDA PMID:14699121

Further genes annotated to more specific terms (1):
- PA3818 (type III secretion system regulator SuhB)

GO term: dephosphorylation
The process of removing one or more phosphoric (ester or anhydride) residues from a molecule.
Identifier: GO:0016311
Parent terms: is a phosphate-containing compound metabolic process
Child terms with annotated genes: phospholipid dephosphorylation (1)
